Organism: Caenorhabditis elegans
Source: WormEnrichr library Pfam Domains 2019
Set type: genes whose proteins contain a domain or belong to a family

Genes (22):
atad-3, cdc-48.1, cdc-48.2, cdc-48.3, figl-1, lex-1, lonp-1, lonp-2, mac-1, mei-1, mspn-1, nsf-1, pch-2, rfc-4, rpt-1, rpt-2, rpt-3, rpt-4, rpt-5, spas-1, spg-7, ymel-1

Gene set: AAA
